t-cell chronic lymphocytic leukemia cell
Homo sapiens, Harmonizome dataset TISSUES Text-mining Tissue Protein Expression Evidence Scores

2-5% of all chronic lymphoproliferative disorders in the West, and 5-6% in the Chinese population. Large granular lymphocytes (LGLs) with the nucleus of a small lymphocyte but abundant cytoplasm and fine or coarse azurophilic granules; ultrastructural examination may reveal characteristic parallel tubular arrays; the LGLs are often >2x109/L. (BRENDA Tissue and Enzyme Source Ontology, BTO_0003505)

Set type: tissue
Association: protein-tissue associations from automated text-mining of biomedical literature
Measurement: association by text-mining

Genes (29):
- PKHD1L1 (PKHD1 like 1)
- PPP2R5C (protein phosphatase 2 regulatory subunit B'gamma)
- RIN3 (Ras and Rab interactor 3)
- SBF1 (SET binding factor 1)
- FOXN3 (forkhead box N3)
- KIR2DS4 (killer cell immunoglobulin like receptor, two Ig domains and short cytoplasmic tail 4 (gene/pseudogene))
- B3GAT1 (beta-1,3-glucuronyltransferase 1)
- KLRD1 (killer cell lectin like receptor D1)
- KLRC2 (killer cell lectin like receptor C2)
- KIR3DL1 (killer cell immunoglobulin like receptor, three Ig domains and long cytoplasmic tail 1)
- MAP3K5 (mitogen-activated protein kinase kinase kinase 5)
- IFNGR1 (interferon gamma receptor 1)
- FGR (FGR proto-oncogene, Src family tyrosine kinase)
- ZEB2 (zinc finger E-box binding homeobox 2)
- KIR2DL1 (killer cell immunoglobulin like receptor, two Ig domains and long cytoplasmic tail 1)
- CXCR1 (C-X-C motif chemokine receptor 1)
- KLRC1 (killer cell lectin like receptor C1)
- CCR6 (C-C motif chemokine receptor 6)
- FASLG (Fas ligand)
- ERBB4 (erb-b2 receptor tyrosine kinase 4)
- KLRK1 (killer cell lectin like receptor K1)
- CXCR2 (C-X-C motif chemokine receptor 2)
- IL18 (interleukin 18)
- NELFCD (negative elongation factor complex member C/D)
- NCAM1 (neural cell adhesion molecule 1)
- PTPRC (protein tyrosine phosphatase receptor type C)
- CD27 (CD27 molecule)
- CCR7 (C-C motif chemokine receptor 7)
- IL2RA (interleukin 2 receptor subunit alpha)
